Relations of Homo sapiens CDS2 in curated interaction databases, through Pathway Commons

CDS2 interacts with ALDH3A2 (BioGRID) [PMID 35271311]; APBB2 (IntAct) [PMID 32814053]; AQP3 (BioGRID) [PMID 33961781]; ASPH (BioGRID) [PMID 35271311]; CASP6 (IntAct) [PMID 32814053]; CCDC47 (BioGRID) [PMID 35271311]; CCNF (BioGRID) [PMID 36114006]; CDS1 (BioGRID) [PMID 33961781, 35271311]; CFTR (IntAct) [PMID 26618866]; CHAT (IntAct) [PMID 32814053]; CLEC2D (BioGRID) [PMID 33961781]; CLN3 (BioGRID) [PMID 23464991]; CLN5 (BioGRID) [PMID 23464991]; CLPP (IntAct/BioGRID) [PMID 26058080, 32628020]; CNPY3 (BioGRID) [PMID 36966971]; CPLX4 (IntAct/BioGRID) [PMID 32296183]; CREB3 (IntAct/BioGRID) [PMID 21516116, 31515488]; DMWD (IntAct) [PMID 32814053]; EMD (BioGRID) [PMID 35271311]; ERGIC3 (IntAct/BioGRID) [PMID 32296183]; ESR2 (BioGRID) [PMID 29509190]; FAM209A (IntAct/BioGRID) [PMID 32296183]; FFAR1 (BioGRID) [PMID 33961781]; FGFR3 (IntAct/BioGRID) [PMID 32814053, 35384245]; GP5 (BioGRID) [PMID 33961781].
CDS2 interacts with GPR152 (IntAct/BioGRID) [PMID 32296183]; GPR173 (BioGRID) [PMID 33961781]; GPR182 (BioGRID) [PMID 33961781]; GPR45 (BioGRID) [PMID 33961781]; GPX8 (IntAct/BioGRID) [PMID 32296183]; GRIN2C (IntAct) [PMID 32814053]; GSN (IntAct) [PMID 32814053]; H2BC10 (BioGRID) [PMID 34079125]; H2BC4 (BioGRID) [PMID 34079125]; H2BC6 (BioGRID) [PMID 34079125]; H2BC7 (BioGRID) [PMID 34079125]; H2BC8 (BioGRID) [PMID 34079125]; HCST (BioGRID) [PMID 33961781]; HIBADH (IntAct/BioGRID) [PMID 32296183]; HLA-B (BioGRID) [PMID 33961781]; HRAS (IntAct) [PMID 32814053]; HS2ST1 (BioGRID) [PMID 33961781]; HSCB (IntAct/BioGRID) [PMID 28380382]; HTT (IntAct) [PMID 32814053]; IGDCC4 (BioGRID) [PMID 33961781]; IL10RA (IntAct/BioGRID) [PMID 32296183]; INTS3 (BioGRID) [PMID 35271311]; JSRP1 (IntAct/BioGRID) [PMID 32296183]; LAMP2 (IntAct) [PMID 32814053]; LEUTX (IntAct/BioGRID) [PMID 32296183].
CDS2 interacts with LHFPL5 (IntAct/BioGRID) [PMID 32296183]; LMNA (BioGRID) [PMID 24623722]; LRRN4CL (BioGRID) [PMID 33961781]; MAPT (IntAct) [PMID 35063084]; MFSD4A (BioGRID) [PMID 33961781]; MGARP (BioGRID) [PMID 33961781]; MR1 (IntAct/BioGRID) [PMID 32296183]; MTIF3 (IntAct/BioGRID) [PMID 32296183]; MYG1 (IntAct/BioGRID) [PMID 32296183]; NAAA (BioGRID) [PMID 33961781]; NR3C1 (BioGRID) [PMID 31182584]; P2RY8 (BioGRID) [PMID 33961781]; PGRMC1 (BioGRID) [PMID 35271311]; PLEKHA4 (BioGRID) [PMID 31091453]; PLGRKT (IntAct) [PMID 29568061]; POMK (IntAct/BioGRID) [PMID 32707033]; PRPF40A (IntAct) [PMID 32814053]; PTDSS2 (BioGRID) [PMID 33961781]; PTPRJ (BioGRID) [PMID 33961781]; PTRH2 (BioGRID) [PMID 29568061]; RAMP3 (BioGRID) [PMID 33961781]; RAN (IntAct) [PMID 32814053]; RMDN3 (BioGRID) [PMID 33961781]; RNF122 (IntAct/BioGRID) [PMID 32296183]; RRP1B (IntAct) [PMID 20926688].
CDS2 interacts with S1PR4 (BioGRID) [PMID 33961781]; SGCA (BioGRID) [PMID 33961781]; SIGMAR1 (BioGRID) [PMID 33961781]; SLC31A2 (BioGRID) [PMID 33961781]; SLC38A1 (IntAct) [PMID 25561175]; SLC6A8 (BioGRID) [PMID 35271311]; SLMAP (BioGRID) [PMID 35271311]; SPPL2B (BioGRID) [PMID 33961781]; SPRED1 (IntAct) [PMID 32814053]; SRPRB (BioGRID) [PMID 35271311]; SSMEM1 (IntAct/BioGRID) [PMID 32296183]; SSR4 (BioGRID) [PMID 35271311]; STIP1 (IntAct) [PMID 32814053]; TCTN3 (IntAct/BioGRID) [PMID 26638075]; TIMMDC1 (IntAct/BioGRID) [PMID 32296183]; TMEM139 (IntAct/BioGRID) [PMID 32296183]; TMEM184A (BioGRID) [PMID 33961781]; TMEM41B (BioGRID) [PMID 30352685]; TMEM45B (IntAct/BioGRID) [PMID 32296183]; TMEM72 (BioGRID) [PMID 33961781]; TMX2 (IntAct/BioGRID) [PMID 32296183]; TNFSF8 (BioGRID) [PMID 33961781]; TP53 (BioGRID) [PMID 32807901]; TRAF3 (BioGRID) [PMID 34745083]; TRIM55 (IntAct/BioGRID) [PMID 31391242].
CDS2 interacts with TRIM63 (IntAct/BioGRID) [PMID 31391242]; TRIM67 (BioGRID) [PMID 36215168]; TSC1 (IntAct) [PMID 32814053]; TSG101 (IntAct/BioGRID) [PMID 21988832]; TSPAN12 (IntAct/BioGRID) [PMID 32296183]; UBQLN1 (IntAct) [PMID 32814053]; VAPA (BioGRID) [PMID 35271311]; VIPR1 (BioGRID) [PMID 33961781]; VIRMA (BioGRID) [PMID 29507755]; VSIG1 (BioGRID) [PMID 33961781]; VSIG2 (BioGRID) [PMID 33961781]; VSIG4 (BioGRID) [PMID 33961781]; YIPF3 (BioGRID) [PMID 33961781].